Organism: Mus musculus
Source: Alliance of Genome Resources disease annotations
Evidence codes: IEA electronic annotation

Associated genes (1):
- Dstyk (dual serine/threonine and tyrosine protein kinase): implicated via orthology, IEA based on DSTYK (Hsa)

Disease: congenital anomalies of the kidney and urinary tract 1
A congenital anomalies of the kidney and urinary tract that has material basis in heterozygous mutation in the DSTYK gene on chromosome 1q32.
Identifier: DOID:0080206
Synonyms: CAKUT1; congenital anomalies of kidney and urinary tract 1; nonsyndromic renal hypodysplasia 1; RHDNS1
Parent terms: is a congenital anomalies of the kidney and urinary tract
